Organism: Homo sapiens
Source: MSigDB C2, Enrichment Map gene sets

Genes (23):
PIK3CA, GHR, MAP2K1, GRB2, HRAS, SLC2A4, PRKCA, SHC1, SOCS1, STAT5B, IRS1, RPS6KA1, PTPN6, GH1, MAPK1, PIK3R1, INSR, PLCG1, MAPK3, SOS1, HNF1A, RAF1, PRKCB

Pathway: BIOCARTA_GH_PATHWAY
